Relations of Homo sapiens NOP16 in curated interaction databases, through Pathway Commons

NOP16 interacts with ADARB1 (BioGRID) [PMID 24778252]; ADARB2 (BioGRID) [PMID 24778252]; APOBEC3D (BioGRID) [PMID 33961781]; APP (BioGRID) [PMID 21244100, 21832049]; AURKAIP1 (IntAct/BioGRID) [PMID 29568061]; BET1 (IntAct/BioGRID) [PMID 29568061]; BHLHA15 (IntAct/BioGRID) [PMID 28514442, 33961781]; BMI1 (IntAct) [PMID 34316702]; CAND1 (IntAct/BioGRID) [PMID 21145461]; CANX (IntAct/BioGRID) [PMID 29568061]; CDC14B (BioGRID) [PMID 27432908]; CERK (IntAct/BioGRID) [PMID 30021884]; CGAS (BioGRID) [PMID 30471916]; CIAO1 (BioGRID) [PMID 33961781]; CIT (BioGRID) [PMID 31586073]; CLEC3A (BioGRID) [PMID 33961781]; COPS5 (IntAct/BioGRID) [PMID 21145461]; DCPS (BioGRID) [PMID 29478914]; DDRGK1 (BioGRID) [PMID 32807901]; DDX54 (BioGRID) [PMID 33961781]; DGCR8 (BioGRID) [PMID 33961781]; DIPK2A (IntAct) [PMID 29666759]; DOT1L (BioGRID) [PMID 35850772]; DRG1 (BioGRID) [PMID 35271311]; E2F1 (IntAct/BioGRID) [PMID 35140242].
NOP16 interacts with EFTUD2 (BioGRID) [PMID 28515276]; EIF2AK2 (IntAct/BioGRID) [PMID 32707033]; EPB41L1 (BioGRID) [PMID 22939629]; EPHA1 (IntAct/BioGRID) [PMID 35384245]; ESR1 (IntAct/BioGRID) [PMID 31527615]; EZH2 (BioGRID) [PMID 27634302]; FAN1 (BioGRID) [PMID 27432908]; FBL (IntAct/BioGRID) [PMID 29568061]; FBXW7 (BioGRID) [PMID 33658012]; FGFBP1 (BioGRID) [PMID 33961781]; FOXA1 (BioGRID) [PMID 27926873]; H1-1 (BioGRID) [PMID 33961781]; H1-3 (BioGRID) [PMID 33961781]; H1-4 (BioGRID) [PMID 33961781]; H1-7 (BioGRID) [PMID 33961781]; H2AB2 (BioGRID) [PMID 33961781]; H2AB3 (BioGRID) [PMID 33961781]; H2AC11 (BioGRID) [PMID 33961781]; H2AC13 (BioGRID) [PMID 33961781]; H2AC15 (BioGRID) [PMID 33961781]; H2AC16 (BioGRID) [PMID 33961781]; H2AC17 (BioGRID) [PMID 33961781]; H2AC4 (BioGRID) [PMID 33961781]; H2AC8 (BioGRID) [PMID 33961781]; H4C1 (BioGRID) [PMID 30804502].
NOP16 interacts with H4C11 (BioGRID) [PMID 30804502]; H4C12 (BioGRID) [PMID 30804502]; H4C13 (BioGRID) [PMID 30804502]; H4C14 (BioGRID) [PMID 30804502]; H4C15 (BioGRID) [PMID 30804502]; H4C16 (BioGRID) [PMID 30804502]; H4C2 (BioGRID) [PMID 30804502]; H4C3 (BioGRID) [PMID 30804502]; H4C4 (BioGRID) [PMID 30804502]; H4C5 (BioGRID) [PMID 30804502]; H4C6 (BioGRID) [PMID 30804502]; H4C8 (BioGRID) [PMID 30804502]; H4C9 (BioGRID) [PMID 30804502]; HERC5 (IntAct/BioGRID) [PMID 28514442, 33961781]; HNF1A (BIND) [PMID 14988562]; HNF4A (BIND) [PMID 14988562]; HP1BP3 (BioGRID) [PMID 22939629]; IFI16 (IntAct/BioGRID) [PMID 25665578, 25693804]; IPO5 (BioGRID) [PMID 33961781, 35271311]; KIF14 (BioGRID) [PMID 31586073]; KIF23 (BioGRID) [PMID 31586073]; KLF12 (IntAct/BioGRID) [PMID 35140242]; KLF15 (IntAct/BioGRID) [PMID 35140242]; KLF16 (IntAct/BioGRID) [PMID 35140242]; KLF5 (IntAct/BioGRID) [PMID 35140242].
NOP16 interacts with KLF6 (IntAct/BioGRID) [PMID 35140242]; KLF8 (IntAct/BioGRID) [PMID 35140242]; KLF9 (IntAct/BioGRID) [PMID 35140242]; KRR1 (BioGRID) [PMID 33961781]; LHX1 (IntAct/BioGRID) [PMID 35140242]; LHX2 (IntAct/BioGRID) [PMID 35140242]; LIN28A (IntAct) [PMID 34816099]; LYAR (BioGRID) [PMID 33961781]; MAFB (BioGRID) [PMID 31822558]; MAGEB2 (BioGRID) [PMID 33961781]; MAP4K3 (BioGRID) [PMID 32640226]; MECP2 (IntAct/BioGRID) [PMID 28514442]; MEN1 (BioGRID) [PMID 35850772]; MEPCE (BioGRID) [PMID 29845934]; MNDA (IntAct/BioGRID) [PMID 25665578]; MRPL18 (BioGRID) [PMID 33961781]; MRPS27 (BioGRID) [PMID 33961781]; MRPS7 (BioGRID) [PMID 24981860]; MYB (IntAct/BioGRID) [PMID 35140242]; MYBBP1A (BioGRID) [PMID 22939629, 33961781]; MYC (IntAct/BioGRID) [PMID 35013218, 35140242, 36424410]; MYCN (BioGRID) [PMID 35013218]; NAP1L1 (IntAct/BioGRID) [PMID 26186194, 28514442, 33961781]; NAP1L5 (BioGRID) [PMID 24981860]; NCSTN (BioGRID) [PMID 22939629].
NOP16 interacts with NEIL1 (BioGRID) [PMID 33961781]; NFATC4 (IntAct/BioGRID) [PMID 35140242]; NHLH1 (IntAct/BioGRID) [PMID 35140242]; NIFK (BioGRID) [PMID 33961781]; NOLC1 (BioGRID) [PMID 22939629]; NOP56 (IntAct/BioGRID) [PMID 26496610]; NPM1 (BioGRID) [PMID 26186194, 33961781, 35271311]; NPM3 (BioGRID) [PMID 33961781]; OAS3 (IntAct/BioGRID) [PMID 30833792]; OASL (BioGRID) [PMID 33961781]; P2RY6 (IntAct/BioGRID) [PMID 30833792]; PCBP1 (BioGRID) [PMID 27684187]; PHB1 (BioGRID) [PMID 27025967]; PNMA8A (BioGRID) [PMID 33961781]; PRC1 (BioGRID) [PMID 31586073]; PRKRA (BioGRID) [PMID 24778252, 33961781]; PRPF38B (IntAct/BioGRID) [PMID 30021884]; PRR11 (BioGRID) [PMID 26186194]; PURG (BioGRID) [PMID 33961781]; PYHIN1 (BioGRID) [PMID 28077445]; RAB11A (IntAct/BioGRID) [PMID 29568061]; RAB9A (IntAct/BioGRID) [PMID 29568061]; RACK1 (BioGRID) [PMID 35271311]; RAF1 (BioGRID) [PMID 36244648]; RANBP9 (BioGRID) [PMID 35833506].
NOP16 interacts with RARA (BioGRID) [PMID 26186194, 33961781, 35271311]; RB1 (IntAct) [PMID 34591642]; RBM42 (BioGRID) [PMID 35271311]; RBM4B (BioGRID) [PMID 26186194, 33961781]; RBM8A (BioGRID) [PMID 35271311]; RC3H1 (BioGRID) [PMID 30209976]; RC3H2 (BioGRID) [PMID 30209976]; REPIN1 (BioGRID) [PMID 24981860]; RIOK1 (BioGRID) [PMID 21081503]; RNF113A (BioGRID) [PMID 35819319]; RNF151 (BioGRID) [PMID 33961781]; RPL10 (BioGRID) [PMID 33961781]; RPL11 (BioGRID) [PMID 33961781]; RPL13 (BioGRID) [PMID 33961781]; RPL14 (BioGRID) [PMID 33961781]; RPL17 (BioGRID) [PMID 33961781]; RPL18A (BioGRID) [PMID 33961781]; RPL19 (BioGRID) [PMID 33961781]; RPL23A (BioGRID) [PMID 24981860, 33961781]; RPL26 (BioGRID) [PMID 33961781]; RPL3 (BioGRID) [PMID 33961781]; RPL31 (BioGRID) [PMID 33961781]; RPL35 (BioGRID) [PMID 33961781]; RPL4 (BioGRID) [PMID 33961781]; RPL5 (BioGRID) [PMID 35271311].
NOP16 interacts with RPL7A (BioGRID) [PMID 33961781]; RPL7L1 (BioGRID) [PMID 24981860]; RPLP0 (BioGRID) [PMID 33961781]; RPS10 (BioGRID) [PMID 33961781]; RPS19 (BioGRID) [PMID 33961781]; RPS6 (IntAct/BioGRID) [PMID 29568061, 34079125]; RPS8 (BioGRID) [PMID 33961781]; RPS9 (BioGRID) [PMID 33961781]; RPSA (BioGRID) [PMID 33961781]; RPSA2 (BioGRID) [PMID 33961781]; RRP1B (IntAct) [PMID 20926688]; RSL1D1 (BioGRID) [PMID 33961781]; SET (BioGRID) [PMID 33961781]; SH3BP1 (IntAct/BioGRID) [PMID 32203420]; SLC16A11 (IntAct) [PMID 28666119]; SNU13 (BioGRID) [PMID 22939629]; SOS2 (IntAct/BioGRID) [PMID 32203420]; SOX2 (BioGRID) [PMID 34732716]; SP100 (IntAct/BioGRID) [PMID 24981860]; SRP19 (BioGRID) [PMID 35271311]; SRP68 (BioGRID) [PMID 35271311]; SRP72 (BioGRID) [PMID 35271311]; SRPK1 (IntAct/BioGRID) [PMID 23602568]; SRPK2 (IntAct/BioGRID) [PMID 23602568]; SRSF1 (BioGRID) [PMID 33961781].
NOP16 interacts with SRSF4 (BioGRID) [PMID 33961781]; SRSF5 (BioGRID) [PMID 33961781]; SRSF6 (BioGRID) [PMID 33961781]; STAU1 (BioGRID) [PMID 29395067]; STK3 (IntAct/BioGRID) [PMID 24981860]; TARDBP (BioGRID) [PMID 20020773]; TGOLN2 (IntAct/BioGRID) [PMID 29568061]; THAP3 (BioGRID) [PMID 33961781]; THUMPD1 (BioGRID) [PMID 33961781]; TLX3 (IntAct/BioGRID) [PMID 35140242]; TRIM25 (BioGRID) [PMID 29117863]; UBE2O (BioGRID) [PMID 36273042]; WDR48 (IntAct/BioGRID) [PMID 24981860]; WDR5 (BioGRID) [PMID 33022573]; WWP2 (BioGRID) [PMID 31048545]; ZC3H18 (BioGRID) [PMID 29298432]; ZC3H3 (BioGRID) [PMID 26186194, 33961781]; ZC3HAV1 (IntAct/BioGRID) [PMID 28514442, 33961781]; ZNF346 (BioGRID) [PMID 33961781]; ZNF668 (BioGRID) [PMID 33961781]; ZRANB1 (BioGRID) [PMID 35944360].